YWHAB
Homo sapiens, Harmonizome dataset Pathway Commons Protein-Protein Interactions

tyrosine 3-monooxygenase/tryptophan 5-monooxygenase activation protein, beta. This gene encodes a protein belonging to the 14-3-3 family of proteins, members of which mediate signal transduction by binding to phosphoserine-containing proteins. This highly conserved protein family is found in both plants and mammals. The encoded protein has been shown to interact with RAF1 and CDC25 phosphatases, suggesting that it may play a role in linking mitogenic signaling and the cell cycle machinery. Two transcript variants, which encode the same protein, have been identified for this gene. [provided by RefSeq, Jul 2008] (NCBI Entrez Gene Database, 7529)

Link: http://www.ncbi.nlm.nih.gov/gene/7529
Set type: interacting protein
Association: protein-protein associations from low-throughput or high-throughput protein-protein interaction data
Measurement: association by data aggregation

Genes (2291):
TOMM70, LDHAL6A, STK38, DGKH, CUL3, SYK, SORBS2, NME2, RBM14, PIK3AP1, SND1, TRAP1, UBE2K, CDC37, TSC1, CLPB, RPL30, BAG6, SFN, SHC1, OTUD7B, PAFAH1B2, ANKAR, IGLC6, AGPS,
HDAC3, H2AC21, MOV10, GPR15, TUBB1, HMGB1, PDCD10, TUBB3, PRKCD, KRT2, VCL, FOS, VPS35, ETF1, HNRNPD, DOCK5, ATG7, ROCK1, PPP2CB, CLSPN, KRT19, SRM, RAB1A, LUZP1, DNM3,
WWC1, ANGPT2, ARHGAP17, APOBEC3B, KHDRBS2, RPL7, EEF1A1, PRP4K, KRT6C, WRNIP1, SIN3A, PWP1, EIF3C, NHERF1, HDAC7, ARAP1, SMN2, SNRPG, MAPK8, CKAP5, AKT1, PIK3R3, CDK5, EPN1, ACO2,
IGF2BP1, HNRNPA2B1, PLEKHA7, GALE, SLC5A3, ACTC1, NIF3L1, KEAP1, CPT2, UBE2L3, NOMO1, SLC25A12, KARS1, CACYBP, KLHDC2, EIF2AK4, GDPD1, AP2M1, SAMSN1, THBS1, GIGYF1, KCNAB1, RIN1, RPL18, FKBP8,
FLNA, DAZAP1, CHUK, CLPX, FBXW8, PRDX3, PCM1, DDX52, RPL10A, AP3B1, EGFR, H2BC9, MCM5, SMARCA5, GDI1, MYH9, FUS, BMP2K, DEFA1, NAP1L1, MKI67, RASGRF1, RAB2B, GTF3C2, RBMXL2,
PDCD6, EIF3K, COX17, IPO13, PIK3C2A, TRIM32, MED16, SMC3, LYPLA2, STAT3, ANK2, GSTM1, AHNAK, TNPO1, HEATR1, ACAD9, SAG, FARSA, KCNJ11, MCMBP, H2BC7, PPM1A, ACTN1, ACSM3, CAMK2A,
TPR, SYNCRIP, HSD17B4, STX4, PTOV1, PRPF3, DNAJB12, TBC1D2B, DUT, SSH1, ARF3, MAP3K1, HNF4A, XRN1, CLTA, IGF2R, RAN, H2AC14, BZW2, SRSF5, BPNT1, IRAK1, IGHG2, PRDX4, CLIC1,
MEMO1, POLR1G, CEP290, RPL29, STAT5B, TMED9, SSB, CKB, NTPCR, ODR4, UCHL1, POLR1C, RAP2C, PALS1, MPDZ, DNAH3, CSNK1E, RHOC, PABPC1, UBE2M, SEPTIN2, PARD6B, CBR1, SLC1A5, HSPA4L,
RPA1, PFKFB3, RDH11, MAP3K2, DOK1, IGF1R, TBC1D1, NSDHL, ZFP36, AKAP13, GCN1, PTPN13, PPP2CA, KRT18, PYGB, TNPO3, CDK18, NDUFAF3, PMVK, KRT7, HSPA9, TUBG1, DGKZ, HGS, MED17,
VAMP8, AIMP2, NUP155, TIMM9, PALS2, DYNC1H1, NEFH, USP8, OLA1, LBR, TIMELESS, WDR77, TIMM50, EIF4A1, TMEM161A, SOS1, ECH1, ITSN2, ZFP36L2, DBN1, KIAA1671, UBC, PDZD11, MED13, PSMA3,
SEPTIN7, DKC1, GTF3C4, ARHGEF1, TRIP13, ARF1, HRAS, MRTO4, ALDH1B1, UBL5, RPL31, PCBD1, RAPGEF6, STIP1, KCNK15, RICTOR, IPO9, RPL22, CEP170B, GCDH, CDK17, ATRIP, STT3A, S100A4, AARS1,
SUCLG1, PEBP1, PTMA, CYFIP2, NRCAM, GAPDH, ZNF121, TGM1, KLC4, MAP1B, NACA, APRT, CCT3, VAC14, B3GNT1, CALD1, MEX3B, RCN2, DNM1L, DOCK4, PTPRJ, SRSF10, BMI1, HSPA4, UBXN1,
PIP4K2B, PSMB4, VPS33B, PATJ, ARPC5, RPL19, RGS3, PKM, HES1, IPO4, KIF23, HIP1, EIF3F, HNRNPK, ATP2A3, CAPZA2, SIPA1L3, RPS3, SPTLC1, CMBL, RAB11FIP2, SACM1L, CYP51A1, TUBA3C, APLP1,
FARSB, APEX1, PARP8, SLC7A5, MRPL38, PCYOX1, CHP1, TMEM109, STXBP3, FKBP10, RBM3, RDH13, ALDH2, WEE1, ATP6V1G2, PA2G4, DDX39B, SDHB, PSMC1, CPLX1, MED29, USP54, LMAN1, SDCBP, MLLT11,
EIF4E2, KIF5B, PSMA6, SYNJ2BP, NOP56, GYS1, AGL, RABEP1, MAP3K5, SLC30A7, NUP153, HBE1, CDC42EP1, DDX5, FEN1, U2AF2, SF3B1, SACK1B, ATXN10, TBC1D5, PKLR, TTI1, TBC1D15, H2AC6, UBE2V1,
BAX, POLE, HPRT1, H1-10, MYBBP1A, NCK1, DDOST, PTGES2, RANBP6, CCDC85C, CLU, PSMC6, NAXE, PIK3C2B, ERCC3, TRIM28, AP3B2, P4HA2, CRNKL1, CTNND1, PGM2, COMT, CPS1, RPL12, RPL14,
WDR62, EIF3I, STON2, RAI14, NAT10, ABHD10, CTPS1, PIP, ZNF384, LETM2, PSMD6, TANC2, UBE2C, ACP1, NELFB, RAB21, ANKHD1, AMOT, ATP5PB, MYH14, TPM1, ARL8A, ATP5F1D, CHEK1, TLN1,
CSN2, GTF3C3, PKP1, CADM1, NADK, H2BC14, LYPLAL1, SRP68, FSCN1, KPNA2, MYH7, SGTA, LEO1, RAB7A, FH, DDX6, BCL2L11, MLST8, TPD52L1, BTF3, MARK2, ATP6V1B2, H2BC18, SF1, CAPN1,
HSPA5, NUCLEOLIN, RNH1, H2AX, RCC1, ITGB4, CCT5, POLR2H, RPS16, APP, ATP5MF, CHMP4B, TIA1, TYMS, TMEM205, EIF5A2, LRBA, FKBP1A, ATP5PF, PLOD2, HNRNPM, PAK2, RPL28, KHSRP, CLTB,
FRMD6, NPM1, RPS10, RND3, LRRK2, RPS12, PAFAH1B1, USP9X, TCERG1, NDUFS2, COPB2, DHRS7B, SERPINB13, SRI, TEC, COPRS, FLNB, MTA2, PSMC4, DGKG, HSPD1, ARRB2, SURF2, ACADM, AP2A2,
KRT13, YTHDF2, SRSF7, SMC4, RAP1B, NASP, CD2AP, COXFA4, STAT1, SH3RF1, PLOD3, SLC16A1, HSPG2, ACSL3, CAMK2B, PES1, TUBB4A, NAA10, PLCB3, TTC28, LYAR, ACLY, ARR3, RPS26, RAB8A,
MAPK13, MARS1, FANCI, BAG2, POF1B, PSMB1, RAB11FIP5, SUMO2, GABARAP, STAM, ERP44, AGO1, EIF4ENIF1, PDCD5, CAMKK1, SNRPE, GNB3, MYL6, SF3B3, SAMD4B, TUBA4A, FBXO2, EIF2B2, GID8, PUS1,
HNRNPA1, SH3BGRL2, PABPC3, CALB1, HACD3, DRC4, MED20, KRT14, DSC2, SLC8A2, SYNJ1, RAVER1, ESD, RBBP6, ADAMTSL4, POLR2B, USP43, ARHGEF12, PUF60, DDAH1, ERC2, SH2D5, PRPF19, DLD, PHB2,
XPO5, EZR, RPL13, FBL, SDF4, ATP5ME, H2BC5, AKAP8L, DLAT, EIF4G3, ERH, PSMC2, RPL36, ACIN1, PSMA1, RBBP4, RPL3, CNOT1, ABAT, OSBPL3, ZNF281, KIAA0930, AASS, RPS18, TOP2A,
DAB2, HSD17B12, CSNK1G3, PRPF39, CSTF1, PNKD, KRT10, KIF2C, ARPC3, SCYL2, ASAP2, GYG1, PAICS, PSME4, SOD2, CYLD, QPCT, MYO5C, TNPO2, SNRPD1, DPY30, PGRMC1, SERPINH1, COPE, TESK1,
USP7, CRTC1, LPCAT2, CALM1, YAE1, SERPINB2, LTF, ACAA1, SMARCA4, ATAD3A, BROX, PIK3CB, POLR2C, FTSJ3, RAD9A, NBPF8, CDK7, NCK2, DDX42, MAGI3, NAPG, VAMP3, NUP133, SNAP29, TCOF1,
TF, CLCC1, VTA1, KRAS, PTBP1, RAB5C, OTUB1, MYH10, EIF3D, EPS15L1, DHRS2, SEPTIN9, RCBTB1, CAPNS1, SMG1, UTP18, ING1, TIPIN, LMNB1, RNPS1, ECPAS, PFKP, FERMT3, CDC25C, WDR44,
ARRB1, SRP72, H2BC12L, KTN1, LYPLA1, GAPVD1, AP3M1, MDM4, PSMD2, CWC22, SIPA1L2, TBC1D4, SORBS1, BCCIP, PI4KB, FAM162A, HDLBP, TUBA8, UBR2, PPA1, KHDRBS1, PSME3, GABARAPL2, NARS1, CDC25B,
RPS9, CNBP, PUM1, INSR, RAD23B, AMPD2, PFN1, SLC25A1, NKRF, NAV1, MLF2, SMARCC1, RAB10, MAPK7, KYAT3, SH3RF3, IMMT, IQGAP2, TPM3, SCAP, SSR1, RPTN, NSUN2, NUP188, HDAC2,
SV2A, MYH13, TARS2, ATP5F1A, SLC37A4, TUBA1B, TJP2, SNAP23, GLDC, RBFA, NUDT3, TK1, P4HB, H2BC26, FANCD2, KLC1, CNGA3, NKTR, RPL15, PCGF2, GTF2B, CCNC, EIF2B4, EPDR1, SPINDOC,
DNAJB1, PPIF, RASSF8, CAT, ENO1, HDAC4, NHERF2, MACF1, GTF2I, BACH2, TRA2A, TTC9C, CD44, PPP2R2D, TM9SF4, ERCC6, ETFA, THOC2, EPPK1, PCP4L1, ANXA3, GOT1, PNN, PARP1, MACROD1,
U2AF1, GP1BB, PIK3R1, PTGES3, EIF4G2, TALDO1, DNAJC10, FAM53C, HASPIN, BCAR1, CLIC5, PSMC5, PSMD9, LPCAT1, CYC1, PGD, RDX, HDAC1, SEC31A, SPTBN1, GTF3C5, RPS20, ENO3, APOE, NCKAP1,
RALGPS2, EIF2S1, RBM10, TFAM, MTDH, TAB1, H1-6, ANP32A, PCBP3, EEF1B2, CAB39, VAV3, KRT5, DTD1, GP1BA, LGALS1, TIMM23, HIP1R, CDK11B, FYCO1, KLC2, JUP, YARS1, PTRH2, AHSG,
PSMB3, EPB41, GRK5, CEP170, SRPRB, DYNC1I2, LAMP1, NAA15, SSRP1, CDK13, DARS1, WDR20, RPN2, SEC24A, LATS1, MPRIP, HNRNPA0, POLD1, CEPT1, MCM3, ATR, NQO1, MED15, CPSF6, PDE4D,
THRAP3, SNRPF, ZNF622, UBR4, GAB2, ARCN1, CENPF, G3BP1, NHP2, H2AC12, CCDC6, IGHG1, RASAL2, GLUD2, PTPN1, FER, ITGA2, SKIC8, SNRPA1, H2BC21, MAPK1, QKI, SSBP1, IDH3G, NOP10,
ATP5F1C, NUDT21, COX5A, BID, FASN, R3HDM2, MIF, GLRX3, TARDBP, IGF2BP3, SHROOM3, H2AJ, ZC3H18, ATP1B3, PDLIM5, MAPK3, MARCKS, WIPF1, ACTN4, DECR1, FAM234B, MCM7, DRG1, CSK, MSR1,
FBXW5, MAP3K14, ARPC4, DPYSL2, KPNA3, XPOT, SRSF2, DNAJC11, TYSND1, TMEM33, NLRX1, DHRS7, GPC4, DNM1, PHLDB2, MRPS28, TTN, CFL1, FAM27E3, KRT9, CNKSR2, ATP2A2, SLC2A4, MPP1, MAP4,
EPB41L3, CTSD, CGN, CIP2A, BLTP3B, SRGAP2, SKP2, SLIRP, STOML2, RAB1B, ZNF546, CPM, CAND2, C1orf35, MON2, RPS15A, ASNS, RAB39A, UGDH, SNRNP200, RPS28, ADAR, CBR3, EPRS1, S100A7,
DHX15, MSH3, ALB, SNX27, LCP1, KIF20B, DDX3X, NEDD4L, ITGB2, UBE2N, GRB10, NUP205, DHX9, FLCN, LRFN4, PI4KA, MST1R, PPIB, DENND4A, PRKD1, STUB1, TNS2, H3-4, RPP30, PCID2,
PRKCSH, TOR1A, DEFA4, PDCD6IP, ITGA4, RPLP2, TMED2, BASP1, AKAP8, DYNC1LI1, PDLIM7, ALDH18A1, RAD23A, CHD4, CRKL, CPSF7, NEDD4, NAP1L4, MRPS34, NUP93, SLC25A3, TAF2, HNRNPL, HK2, IDI1,
HSPA6, SNRPD3, KIF26A, TBC1D22A, PCK2, ARF4, AGO2, TFRC, LGALS7B, MSH6, ATP5F1B, GRB2, YWHAE, TRIM21, LYZ, FRS2, IGHA1, PRRC2C, TIAM1, HLA-C, PYCR2, DDX21, PIK3CA, CHAF1A, COLGALT1,
HNRNPH3, AP5Z1, ITGB1, NIPSNAP2, EIF4B, COPA, AKR1C1, SARS1, RNF17, GSTP1, POLR1F, TACSTD2, RNF2, RPS27, ARHGAP1, PPP5C, EIF4G1, FN3KRP, ARFGEF1, SUB1, TRAFD1, HDAC5, LMBR1, H1-1, MDN1,
C1QBP, RUVBL1, HSPA1B, RING1, GRPEL1, AKT1S1, SON, CDC25A, DENND4C, CSNK2A2, KIRREL1, DDX20, S100A16, ATP5MK, NOMO3, SAMD4A, DYNLL1, TUBA4B, HDDC2, PRPF4, PKN2, NEK9, RAB4A, DDX47, BZW1,
TRIM25, GNB2, RASSF2, EWSR1, H2AC7, MRPS23, DCAF7, LARP1, CAP1, KIDINS220, RPS13, CAPZB, PCBP1, CYCS, PRMT5, CIAO2B, NCKIPSD, MARK3, TUBA1A, SIK3, SLIT2, SETD1A, SRC, PRMT1, CDK3,
PCGF6, BAG5, NDUFS1, HSD17B10, CDK14, PSMD4, IDH1, PRPH, STMN1, IRS4, ANXA2, COL11A2, SEC23A, HSPB1, NCBP1, GAREM2, TPI1, YBX1, PSMA2, CSNK2A1, SLC25A11, MBNL1, WBP2, SRSF6, RAE1,
WDR6, DDB1, PPP2R2B, LMO7, USP24, REPS2, NELFA, ITGAV, GOPC, ATP5MG, DCAF1, RPL24, ALS2, AK2, FKBP4, SRSF1, CTSB, RAF1, NEFM, DYRK1A, H1-4, EBNA1BP2, DNAJA1, MED23, RTN4,
HIBCH, RAP1A, PRDX2, SSR4, EIF5B, PSMG2, FN1, ISCU, USP32, TNIP3, SQOR, TRIP11, TBC1D22B, PPP1CB, SCRIB, NDUFA5, SRSF3, CSTB, TOP1, ELOC, BYSL, CDC73, RPL18A, PTPN14, SAR1B,
ACAT1, SLC9A1, AMOTL1, PNP, ARHGAP32, FAU, RO60, EIF5AL1, ABCB7, TOMM34, PRKRA, RPL23A, VANGL1, ACTA1, SFPQ, ATG4B, HSPBP1, BSN, MRPL19, RAD17, MAP3K3, HUS1, SLC25A13, RPS5, PRDX1,
RPL7A, RPS8, SPAG5, CSNK1D, SLITRK1, NPEPPS, SPIN1, NDUFV2, DNM2, MYL12B, UBA1, KRT17, RPL38, APMAP, CDK16, TUBB4B, RFC5, TUFM, MYLK2, TFG, R3HDM1, HSPH1, SEC23B, FBXW7, NXF1,
H4C6, YAP1, SH3BP5L, PPID, RBM39, PTPN3, EIF5, WDR3, PPFIA1, RANGAP1, POLR2E, DCUN1D1, ALDOC, VAPA, BOLA2, S100A8, TXNDC12, ABCD3, CTSH, UTRN, GSN, TNFAIP3, DMTN, RAB11A, NCOR1,
SYNE1, INA, ZNF395, IGKC, PFN2, KCTD3, HDHD5, PSMG1, CPA1, ACTA2, ZCCHC8, HSPA12A, ANKS1A, ARL2, RPL8, KYNU, GEM, RPA2, POLR1A, ENY2, VAMP2, MRPL43, FBXO3, MYH1, RRBP1,
PELO, HMGCS2, MRPL15, OPA1, PIK3R2, CALU, KRT6A, ATP5IF1, PLAA, LSM2, EIF3B, NIPSNAP1, SNCA, AMOTL2, GNB1L, CAPRIN1, CDC5L, CCN1, IRS2, LGALS3BP, MAG, LYST, PSMD13, SIRPA, TBL1X,
UQCRC1, ACOT13, PPP6C, RPL32, PLA2G12A, EIF2S3, GALK1, PHKA2, GOLGA7, KRT16, EIF3L, CCDC124, DIAPH1, GIT1, MED26, CORO1B, PPP2R1B, U2SURP, SLC25A31, TMOD3, HNRNPF, UFL1, ACTL6A, SEC16A, QDPR,
KLC3, KPNB1, MAGED1, GRWD1, HNRNPC, RTCB, LOX, RBM34, PIP4K2A, SRRM1, LMNA, MSH2, ATF2, MAP3K7, ACTR3, FOXO3, CBX3, PRPF38B, SNRPD2, SGPL1, YTHDC2, DCPH1, INPP4B, SLC8A3, SUMF2,
SSR3, STXBP5, M6PR, CRTC2, ALDOA, ACACB, NDUFS7, NAPA, MRPL16, GAR1, MED8, SLC25A6, WDR11, GLUD1, BUB3, ARHGEF11, ELAVL1, FUBP3, PSMC3, NDUFA2, QARS, SPATA24, SH3PXD2B, DYNC1LI2, ATP1A1,
ANXA1, MAP4K3, NDUFA13, HM13, PRDX5, ERRFI1, RAB35, YWHAZ, ARHGAP20, SMC2, CHD7, CDK19, H1-0, PPIH, XRCC5, DNAJA2, KRT8, HBG1, DGAT2L7P, MAIP1, ALDH9A1, PSMB5, DACT1, PRPF8, ATXN2L,
H2AC13, GSTK1, PCP4, CHTF18, GUK1, WDHD1, HSP90B1, HNRNPU, PFKL, DHX16, ALDH3A2, ADAM22, PELP1, RANBP9, SCO2, PCBP2, DSP, PPT1, ARHGAP21, PSMB6, PLA1A, HSPE1, TUBA1C, BIN1, APOBEC3C,
DNAJC7, KBTBD6, PSMA7, PFDN2, XRCC6, RARS1, PSMA5, AP3S1, PRKCI, MED4, NUDT1, ILK, NF2, GLS, RSL1D1, MACROH2A1, SRRT, PSMB2, COPG2, PSMB7, ITGA11, ARFGEF2, HP1BP3, ARL8B, MDH2,
MRPL12, DSG1, TNRC6B, LRFN1, NDUFA9, ZMPSTE24, SLAIN2, CNN2, PPIA, PABPN1, MAP4K5, MED12, TXNDC5, CLNS1A, STAMBP, BAIAP2, CKMT1A, DNAJA4, GIGYF2, ERP29, DNAJA3, PSMD12, NCOR2, SNRPA, OSBPL8,
SMC1A, CLIC2, HNF1A, PPFIBP1, PPM1B, PHF5A, KRT75, H2AC25, USP39, DGKE, RPL6, SVOPL, IGKV1-5, RALY, GEMIN2, SPTLC2, SRSF9, SART3, PDIA3, MOB1A, MYC, POFUT1, SERPINB3, HELLS, UBE2NL,
TTYH2, MED27, POLR1B, ZNG1F, CKM, DAPK1, SERBP1, FKBP5, PRKAR2A, IGF2BP2, CBLB, MINK1, RPL27, NAF1, HMGA1, PGRMC2, CDK2, SCML1, PRKCB, CDKN1B, UBE3C, ARF5, CSNK1G2, PAK4, ATP5PD,
RPL10, YWHAQ, TTLL12, GFAP, SNX18, TRRAP, SIPA1, PGAM5, RPL27A, CALML5, TSG101, S100A9, CERS1, RABGEF1, RPL35, C3, NUP210, EEF1A2, MTHFD1, HADHA, SFXN1, RAB5B, STK4, LSM12, IRS1,
EXOC4, H2BC13, INPPL1, PDHB, RPL21, EEF1G, ARF6, RRAGB, ESYT1, GARS1, PPP2R1A, CORO1C, RFC3, H2AC19, GDI2, ARL1, TP53BP2, TIAL1, BAG3, OXCT1, SHKBP1, RFT1, INPP5F, BCLAF1, SKP1,
PRKCG, PRKACA, DAD1, TOMM22, ATAD3B, TRMT1L, CWC27, MTMR12, NUP214, CLASP2, RPLP0, PPP3CC, AMPD1, UPF1, IPO8, MYOCD, CALCOCO2, NUDC, EEF2, TCP1, FERMT2, H1-5, UBB, RPS23, GART,
ST13, RTRAF, APPL1, LTN1, PDE3B, RPS6KA1, VASP, AGFG1, MICALL1, CAMK2D, KCTD17, GFM1, CEP250, PDAP1, CSRP1, CSNK1G1, MYDGF, PLEC, GBF1, MLXIP, EMD, TBK1, DENND1A, PRPF6, MYL4,
ATIC, H3-3A, RAB11FIP1, PHB1, VIM, UCP2, MRPS6, GTPBP4, OXSR1, REEP1, PHC1, CCT2, ABHD12, SYN2, HSPA7, AP2B1, NCOA7, GPRASP2, H3C2, PEF1, HNRNPH1, PAFAH1B3, ELOB, TBL1XR1, P4HA1,
CLTC, KRT24, IQGAP1, S100A10, GNAI3, PLK1, MCM6, RPSA, CDK4, MAD2L1, RADIL, HEXA, EFTUD2, PDCL2, PSTPIP2, RPL5, RAC1, IGLC2, LRPPRC, FNIP1, POLR2A, TKT, KIF1B, SAR1A, REEP4,
SAMHD1, RPL26, ANXA5, MAP2K2, CYP2C8, RANBP2, SMS, SLC4A7, TEX10, HBA2, H1-3, CCAR1, H2BC11, WNK4, ACOT8, TAF15, NBR1, ATP2B4, SDC3, GSTO1, HAX1, HIGD1A, HNRNPR, CRISPLD2, ANXA7,
PRKCA, NUMA1, NDUFAF4, HUWE1, USP12, CBL, SF3B2, MSI2, H2AC4, SAXO6, CSNK2B, DDX3Y, YBX3, KANK1, POLDIP2, SLC3A2, SLC25A5, COX4I1, BSG, SCAMP3, CSE1L, TARS1, KRT77, PYCR1, POTEKP,
TRAPPC3, DOCK11, AGER, MAST3, VDAC1, RUVBL2, UBR5, LRP1B, ACTBL2, RPS7, MLLT3, RPS3A, DAGLB, BTRC, CLPP, GAREM1, FLNC, HADHB, YME1L1, COP1, DCD, HUNK, KANK2, TUBB6, RAD1,
PRPS2, TUT1, SH3PXD2A, PRKCZ, KRT6B, BRIX1, ACTB, RPN1, IQCB1, HNRNPUL1, SPTAN1, UNC45A, PSMA4, PDIA4, GPI, FIS1, STK3, SCFD1, LSR, MAP2K1, SEC61B, STOM, IPO7, MTOR, RMDN1,
PPIL1, MYO18A, AUP1, SLC25A18, MYO9B, LSM3, NISCH, PSMD11, YWHAH, TESK2, GPATCH8, H2BC3, DIMT1, PPP1CC, MARK4, ACACA, EEF1D, ILF2, CAND1, HSPA1L, ACTR2, IGHM, VTN, STRAP, PIK3R4,
PIN1, PRTN3, FUBP1, MED9, EPHX1, CPNE8, RPL13A, KRT82, SHROOM2, EDC3, BLVRB, PSMD3, TTC1, EP400, VIPAS39, CTSA, ZFP36L1, LETM1, CTNNB1, TIMM44, SEC61A1, PGAM1, RPS25, SMAP2, WDR36,
NOLC1, USP6, CTTN, DMD, RPS15, UCP3, ABCE1, NME1, RCN1, RAB33B, BCR, TENM3, RANBP1, PCMT1, RAB3C, SMCHD1, MAPRE1, MYCBP, RPS4X, AIFM1, NRAS, DMBT1, SEC22B, MRPS22, ACTG2,
UBAP2L, CCDC158, AHCY, FAR1, TOR1B, KRTCAP2, PGAM2, TPM4, CEP164, PHC2, COPB1, SNU13, TOR1AIP1, PLOD1, MED14, CKAP4, RCC2, DES, NDUFS3, MMS19, SUPT5H, XRN2, WIPF3, MAST2, PABPC4,
DEFA3, MOGS, PGK1, PHC3, EPB41L1, ACSL1, RACGAP1, DDX1, NME2P1, CPNE1, CHCHD6, STT3B, TWF2, GRIP1, ZRANB2, SLC25A4, RNGTT, GANAB, NONO, VARS1, TUBGCP2, EXOC1, CSNK1A1L, PLS3, PDHA1,
CNDP2, HSP90AA1, UBE3B, LMAN2, PRKAR1A, PTPN23, TIMM10, KCNK3, HBG2, SRPK1, RPL10L, SH3BP4, P3H1, IDH2, H2AC20, POLR1E, H2BC15, H2AC1, EIF3E, TUBB2A, ARHGAP12, ELP1, GNAI1, RPS21, CS,
IGLC1, DDX18, WDR45B, PIKFYVE, SLC25A10, ZYX, CRTC3, VCP, PTCH2, CLTCL1, RFC2, EIF4H, PAK5, RACK1, SCCPDH, CCT6A, ERO1A, UQCRC2, ARAF, COPG1, LASP1, MTX1, DNAJB6, PPP2R5D, BRAF,
RFC4, FAM186B, AFDN, SEC24B, EEF1A1P5, ABL1, EDC4, GAB1, SNX3, EXO1, TM9SF2, GLB1, MED13L, WDR1, H1-2, MARK1, TTC27, CHCHD3, MCM2, CDIPT, MED24, EIF5A, ARPC5L, PIP4K2C, GPC6,
MDH1, SET, GARRE1, SUCLA2, UCK2, RMDN3, H2BC12, ABLIM1, MAPT, CCDC47, PPP2R2A, DDX17, CTNNAL1, SCOC, EXOSC9, KPNA4, VPS45, CTSG, VDAC2, AP3D1, BCKDHA, UBA52, LARS1, PICALM, PHGDH,
TMED10, TUBB8, BAD, PPP1CA, FLOT2, ASS1, VPS28, WIPF2, RBM12, FDFT1, CLPTM1, ALYREF, FLOT1, PLCG1, PDIA6, SF3A3, WNK1, FOXK1, KIF13B, RTKN, HSP90AA2P, RPL23, CSNK1A1, VAT1, TMPO,
MAPKAP1, HNRNPA3, PTPN12, VDAC3, EPS15, HMGB2, NCLN, ABCF1, IARS1, VPS26A, CYB5B, TGM2, EIF2S2, DFFA, SLC2A1, DPM1, KCNK9, TMX1, IKBKB, ATP5PO, TMEM160, RPS24, COX6C, AURKB, CPSF1,
HBZ, S100A2, HTT, SNRNP70, ACADVL, GSS, PCNA, FLG2, PFKFB2, YWHAG, EPB41L2, FRMD5, PPP3R1, TKFC, NUP88, SRP9, ESYT2, PPM1H, PARD3, LGMN, ITGA5, PTPN11, XPO1, SRP14, MTREX,
CNTNAP2, SERPINB4, ZNFX1, RPS17, RBMX, GMPS, DHX30, LRP4, HACL2, SYNGR1, HNRNPAB, CAPZA1, SNRPB, KIF1C, KIF3A, RSU1, GPAT4, NECAP2, F7, SLC8A1, PRKDC, HNRNPH2, STXBP1, SOS2, TAGLN2,
HEBP2, MCM4, CHMP2A, CARM1, ANKRD17, VCAM1, HSPA8, NDUFA8, C18orf32, ATG3, CELF2, FGD6, ACOX1, FBXW11, WDR26, RPL17, CPVL, LRRC47, SAP18, FRYL, DNMT1, RAP2B, USP15, RAB11B, TXN,
AP2A1, OAT, MYO9A, DHCR7, WASL, RPLP1, COASY, FAM91A1, RPS2, MRPL39, STAMBPL1, KIF11, ELANE, RGS7, HNRNPDL, ACSL4, SPIN3, TH, SNRPC, SRPK2, IDH3B, TEAD3, ILF3, NSMAF, CANX,
PPP6R3, ARHGEF6, CDK1, LDHA, ZW10, GOLGA2, MATR3, CAD, CBX4, HECTD1, TRPV4, TECR, H2BC17, AGAP3, MAX, KRT1, CIAO1, LDHB, CCT7, RAB14, ELMO2, ASAP1, RPL4, LRRC59, MYL3,
RBM4, TBCD, CYP4Z2P, LONP1, MPO, KRT3, G6PD, PRXL2A, ALG1, STAU1, PDCD2, RPL11, PPP2R5C, SDHA, LRP11, ANKRD18A, HYOU1, PTPN18, S100A11, STAT2, RAPGEF2, IQGAP3, PGAM4, RPS19, EMG1,
RIOK1, KSR1, RPL35A, TUBB, RAC2, DHX29, CLASP1, SEPTIN11, PLEKHA5, G3BP2, IST1, NCBP2, ECT2, ASPH, EIF4E, HSP90AB1, ANP32B, RPS6, TOPBP1, ARHGEF2, EIF3A, GABARAPL1, BCAP31, PPP1R12A, RPS14,
HTATSF1, IDH3A, LIN7C, RAB2A, MRPL13, ERLIN1, MYO1C, MEF2C, ERLIN2, CIRBP, EIF6, CALR, TSC2, CUL5, WDR48, CCT4, NOP58, MAGED2, RPS11, ENO2, FAF2, SEC24C, IPO5, LIMA1, SUPT16H,
STK38L, AP2S1, OPTN, MYCBP2, SRRM2, RAB15, HK1, NAA38, CCT8, AKR7A2, KRT31, GNB1, DYNLL2, H2AZ2, GNPAT, SHOC2, NHS, KRT76, HRNR, EIF4A3, CYB5R3, PEA15, GEMIN4, ANXA4, PRDX6,
GTF3C1, MED25, KRT4, PRR5, SQSTM1, HIRIP3, STBD1, YES1, MSN, SHMT2, RAB6A, CTNNA1, IMPDH2, AFG3L2, NF1, PKP2
